lymph vessel morphogenesis (GO:0036303)
Mus musculus, miEAA, GO Annotations indirect mature

microRNAs (22):
- mmu-miR-106a-5p
- mmu-miR-126a-3p
- mmu-miR-146a-5p
- mmu-miR-150-5p
- mmu-miR-15a-5p
- mmu-miR-16-5p
- mmu-miR-17-3p
- mmu-miR-17-5p
- mmu-miR-200a-3p
- mmu-miR-200b-3p
- mmu-miR-20a-5p
- mmu-miR-20b-5p
- mmu-miR-29b-3p
- mmu-miR-329-3p
- mmu-miR-340-5p
- mmu-miR-362-3p
- mmu-miR-381-3p
- mmu-miR-466f-3p
- mmu-miR-466i-3p
- mmu-miR-499-5p
- mmu-miR-539-3p
- mmu-miR-93-5p
